# AT5G01380

Organism: Arabidopsis thaliana
Source: AGRIS AtRegNet

DAP-seq targets, PMID 27203113 (1233):
AT5G52150, SPR1, AT2G30560, DMS3, CYP71A20, MIR777, RKP, AAE15, AT5G55040, AT1G52565, PECT1, PPCK1, RbcX1, IAR3, PSK6, AT5G45605, AT1G01250, AT1G01240, PAE2, AT5G21960, RBL4, EBP, AT1G10000, FLP, AT2G32430,
TRFL4, AT4G02930, AT5G17500, AT4G29420, PHL1, AT5G44090, AT2G31725, AT5G23170, UGT76E1, ROPGAP3, PMT6, AT1G02670, RLP33, AT1G67050, AT5G38550, AT1G24600, AT2G18540, AT4G12530, AT2G36695, APT2, AT1G73210, AT1G67820, ARP8, AT2G38240, AT1G56165,
ACX1, TOPP7, AT3G54802, RSZ21, ERF12, AT5G11460, AT1G72500, AT4G28940, MIR166f, AT3G21100, AT3G08840, AT3G26486, AT5G53500, UGT85A3, AT4G18670, ERD2, CDKC2, ESC, SOB3, AT4G11350, AT3G24420, AT5G31804, AT4G03810, AtLEA4-1, AT3G42240,
PP2-A11, AT3G54000, AT4G17800, GPAT2, AT2G28960, AT4G08460, AT3G48230, EB1a, UGT85A1, AT3G58560, AT4G08072, SLD2, RCE1, AT1G28570, AT3G24750, AT1G04840, ANT, GC1, AT2G10940, LAC1, AT2G35170, FBS4, PDLP2, AT1G76940, AT3G59500,
SPA2, MYB94, AT3G21570, AT1G61750, AT5G35560, ERF1, AT1G61890, HL, CYP724A1, AT5G42635, AT1G15190, AT3G53960, NAC049, AT4G01505, PCAP1, VHA-A3, AT1G63610, BBX9, MSRB2, HAOX1, AT2G06420, ATPI4K ALPHA, AT5G46070, AT5G62710, ATX1,
AT5G07730, WOX13, PUB19, TPS1, PUM15, AT2G40745, AT5G53050, AT4G37240, AT5G40790, AT4G06700, AT4G22020, MIR861, AT5G58920, AT2G47610, PSY1R, AT1G73660, WNK2, HK5, MIR164b, AT2G38250, GRX480, FBP, AT4G39986, BGLU31, AT5G01230,
GRF2, AT2G44870, AT1G07280, DDF1, CAM1, AT2G04047, RABG1, MYB113, AT3G17130, PEPR2, AT4G06646, AT2G26200, NAC102, CYP76G1, LHT1, LUP5, HMG, AT5G57250, ARL2, HBT, AT2G05642, LBD40, NIT3, MYB52, AT2G31985,
AT1G76994, AFP3, GA20OX3, RAV1, AT3G23350, LOG8, AT3G13662, AT1G69570, AT4G10955, GA3OX3, AT1G62650, AT5G56369, AT1G80870, SEC, AT4G30350, AT1G32110, AT3G20720, AT5G28830, YUC11, AT2G04300, AT1G47395, AT2G25720, AT1G29160, DREB1A, ATS1,
AT3G32917, MAP70-5, AT2G44700, AT1G77340, MYB53, AT3G24760, FIB, AT3G51090, AT5G49120, LYK4, AT2G01640, AT5G50335, AT1G30710, TGA10, AT3G57980, AT4G30540, AT4G35240, AT1G32460, SYP124, AT5G41130, CLC-B, ATU2AF35A, LBD41, UBP18, AT1G78210,
AT5G43620, EMB3114, AT2G04250, AT5G16140, AT5G16210, CAT6, AT2G27830, KCO2, AT1G02630, AT1G68270, BAM5, BIP1, bHLH071, DAR2, TUA3, OFP6, AT2G03240, MEB1, AT5G39430, AT5G39790, AT1G35340, AT4G33800, AT4G19500, AT3G45530, AT4G35200,
AT4G38810, bZIP4, TLP1, ILL6, XTH15, AT3G27150, PIP5K2, AT1G24330, AT1G70570, BUG22, AT3G60540, AT1G18720, AT2G06020, scpl47, AT5G51960, AT5G18420, UNE7, CRK2, AT2G30600, IRX14, AT1G11185, ECIP1, MYB112, CYP82G1, AT4G10940,
AT5G61890, AT3G15090, BTS, AT1G77525, TUB8, XTH7, AT5G52850, AT2G22805, AT5G42960, AT1G13755, BUB3.1, AT3G47543, RAX2, AT2G11440, NAI2, PG2, HB22, AT5G56980, AT4G30490, AT5G24450, BGAL14, MYBC1, AT1G16080, TMT1, AT3G20460,
DJ1F, AT1G35920, SKS2, GAE6, GA1, AT1G62550, AT2G15020, BCA3, AT5G53620, AGP9, AT1G19980, AT5G07160, SUR1, AT5G48490, GA2OX6, AT3G07250, AT1G60783, AT4G16155, AT3G09595, VIP4, AT2G35260, AT3G56370, AT2G30780, CYP71B17, AT5G26690,
LBD38, AT3G30380, E1 ALPHA, MDAR4, TT10, AT5G18920, AT3G27809, SK3, SKP2A, AT1G12590, AT1G68110, PRMT4B, AT1G22100, AT5G55840, AT1G21528, DGD1, AT1G67870, NF-YB13, ATBFRUCT1, MYB47, AT5G56850, AT1G23710, AT4G36180, AT4G21910, AT1G60060,
AT5G31821, DCL2, AT2G10840, MYB74, TPS02, AT5G03204, TIFY7, CYP735A2, AT2G47540, RLP11, PAI2, AT4G33840, AT2G02700, MIR404, MBD11, MYB108, AT2G23110, AT2G16290, RPT2, AT3G57780, LEC2, P1R3, AT5G06060, AT3G55720, AT1G49560,
EIL2, GATA6, CHIL, AT1G73620, AT3G52230, EIF4G, RAN4, AT1G45063, SDN2, MIR319b, AT1G02650, AT3G30147, AT1G35516, AT3G25700, AT1G62420, AT3G22968, NST1, AT1G23200, AT5G20670, AT2G22050, emb2731, AT1G64380, AT1G20990, TMAC2, GIK,
MPK19, MYB19, RDUF2, IRT2, RD20, AT1G14010, PYR1, IDD1, MEE3, UBP12, AT2G43760, AT2G19180, AT5G02170, KCS10, AT1G42980, TIC, AT3G57900, AT3G22275, UGT85A7, MSRB9, LOG6, AT5G38610, TOM1, AT4G05630, iqd2,
P4H5, AT4G36600, HB-3, MYB12, MAPKKK18, AT4G39550, AT4G15990, AT4G25315, EMB976, AT4G16500, BPEp, FLS2, LIG6, CRR4, AT1G70870, LIS, AT1G59860, GH9B1, AT1G17360, AT2G37050, AT2G25030, HOL2, PUT2, JAZ1, AT1G42570,
Tudor1, GRXS13, LOL1, AT4G39195, GH3.1, AT3G33072, NATA1, AT1G54420, AT2G41380, AT1G30660, WIP1, AT4G12130, AT2G29500, AT3G29110, AT3G30705, AT4G17810, OZF2, AT3G19630, AT5G10340, AT3G62260, LecRK-I.9, AT1G02575, AT5G22560, AT1G11320, PSAE-1,
AT1G36730, AT1G66880, UMAMIT31, ATSDI1, AT5G04460, MIR850, TCP8, AT2G27505, AT4G03923, AT3G09500, ITPK1, EXO70H8, SMZ, AT2G47780, AT5G44270, AT5G40340, AT1G50270, TPC1, DFL1, AT1G32120, AT4G34420, AT3G50800, ECT6, LHCB6, ERF13,
AT4G16660, MYB73, JAZ5, TRM25, AT3G08640, SVR7, AT3G22970, SHN1, AT5G37478, HB-12, AT5G16640, MYB100, ABCC8, AT2G40230, GTR2, AT1G21000, AT1G80120, RPL23AA, AT5G46915, AT1G02990, AT4G32530, CYP71A16, AT1G57850, AT4G30240, AT1G46554,
AT3G63052, AOC2, PAO1, AT1G62850, AT1G44191, ZW18, SPPL4, AT5G53780, ESE1, MYB116, AT5G53588, AT4G21020, WRKY49, AT1G26930, FUS3, AT1G32650, CLE19, TOE2, PYL2, AT3G46160, AT3G43573, JAZ7, AT2G21180, AT3G50120, AT4G11355,
AT1G74929, AT5G02570, KNAT7, PEPR1, AT3G51220, AT2G18340, AT2G34590, AT2G40200, HVA22J, AT1G15560, ACS10, RAP2.6, AT5G01260, AT2G21895, ACDO1, MEE51, ATAF2, AVA-P1, LUP1, AT2G44578, AT3G59630, RGA1, MYB24, AT1G78560, AT4G21970,
ARF11, SOT16, AT3G57340, AT4G21216, CTL2, AT5G40800, AT1G61065, DML2, SADHU4-1, AT4G25410, iqd21, MSRB6, AT3G49030, AT1G23340, AT2G33000, GIP1, AT5G42200, BBX27, AT1G54380, AT1G60610, AT4G04760, AT3G13000, FVE, AT5G25840, AT4G00893,
SHD, AT4G08240, AT5G44720, AT1G03700, SDS, UMAMIT22, LSH3, MSRB7, AT5G28310, AT1G35450, AT5G12340, UMAMIT32, AT4G12850, AT1G70750, AT1G65120, AT3G63006, FUT3, AT4G32860, RSH3, AT3G04980, AT1G08985, AT4G35850, AT3G44171, HSP17.4, NCED5,
NAC067, LAX1, AT1G44125, AT5G28300, AT4G24652, WRKY39, AT5G38000, AT3G29612, TTG1, AT3G60972, AT3G15180, AT3G29615, MIR167d, CYP94B1, AT3G30120, AT5G53590, BCAT4, SWEET6, AT1G20310, AT4G36700, MYBR1, AT5G05250, AT1G64140, AT5G52530, AT1G19210,
CCR1, AT3G49307, TET11, AT1G53330, MAF5, ATTPPA, AT1G76360, AT5G57130, AT2G30766, AT1G77730, AT5G17270, BHLH92, AT2G28920, AT3G47800, GSTU6, AT4G12432, AT5G25550, BRX, CRF1, AT3G07830, BGAL1, AT3G47920, AT4G36850, AT5G28253, AT5G45230,
AT3G51450, NCED6, MAPKKK21, NIMIN-2, AT2G37880, AT-HF, AT5G62890, AT5G04830, EDS1, AT3G59170, AT1G28760, BEH2, ACR1, FUM2, ACR9, AT3G27200, SARA1A, GLK2, AT1G36732, AT5G09630, AT1G04330, AT5G10525, ABCG38, SQE3, PROPEP2,
AT2G25460, ADR1, AT3G05440, BIM2, AT1G59722, AT2G34820, AT4G19730, AT4G13400, AT1G77750, AT5G28237, AT1G44510, DMP2, AT1G06148, NCED9, AT1G36880, AT1G64255, NAT12, TIFY10B, MIR164c, DNMT2, PFA-DSP4, AT1G28375, cycp3;1, AT2G47350, TBL1,
GBF6, NRT1.8, AT1G62520, AT1G05540, AT1G81020, AT1G14450, JAZ3, AT2G41391, AT2G03470, CRS1, EXPA4, GA3OX1, AT2G06555, AT1G44542, AT2G47560, AT5G41630, CYP705A5, SDF2, AT1G10380, AT4G23740, AT1G02070, AT1G22882, PAF2, RHL41, AT3G01930,
PES2, OPR3, REV, AT4G14460, AT5G19110, AT5G46820, AT4G14310, DWF4, DMR6, MSRB5, AT2G08986, MK, AT1G27110, AT2G04220, TEM1, AT4G22560, AT2G47660, AT5G62560, AT1G23390, AT1G28400, AT4G03420, AT4G08136, AT2G25830, S6K2, VIP2,
AT1G79300, AT2G33780, AXS2, NCED2, CH1, AT2G21235, MYB34, PP2-B15, AT2G45360, LCR7, VAT1, AT1G28190, AT1G25422, MGDC, THA1, AT1G79570, AT1G57613, TT8, AT1G55360, AT3G43420, LOG1, AT1G22570, AT1G24068, TPPG, PAP1,
WRKY40, AT2G18323, AT1G11850, AT4G08949, AT1G26620, AT1G28323, AT2G43500, NAC077, AT1G63820, AT3G44870, AT4G15060, STK, CYP81D6, AT1G11710, GAD3, AT2G01818, AT4G38670, AT3G53600, AT1G57620, SWI1, IDH-IV, BON3, CRK33, UMAMIT44, AT1G63640,
STOP1, AT2G07620, CDF3, AT1G43000, AT2G42350, AT2G29170, AT4G34320, AT4G36530, GP ALPHA 1, TEJ, JRG21, AT3G41979, AT2G46420, UGT76D1, MMT, ORP2A, FTRA1, AT5G05600, G18E, AT1G34570, WRKY4, AT3G21900, ATMAK3, AT2G19806, AT5G02350,
AT4G32090, ARG1, AT4G34588, AT1G77790, TET3, AT1G77420, WRKY75, AT2G44198, AT1G71080, AT5G39895, UMAMIT19, ERF2, AT4G35670, AT3G54440, AT1G22490, NAC2, BIP3, CYP707A1, ALMT6, AT1G75230, AT1G72160, BGLU5, SOT18, AT3G57680, PSAH2,
AT2G21520, AT3G22220, UVH1, AT1G51120, AT3G29644, COI1, AT1G66553, AT5G43560, AT4G16765, AT2G45090, HMT3, MCM5, NdhL, AT1G19000, AT1G22060, AT5G44680, MIR867, AT1G12630, ATS3, AT5G26290, AT1G27700, AT5G53790, SFH12, AT3G23620, HVA22B,
AT5G37740, FBS3, AT4G11940, PGL5, AT5G56100, IPT8, AT1G77370, AT3G08990, AT3G61180, GATA9, SMC6A, AT2G18010, EXL2, AT4G32920, AT3G23570, AT5G59080, LBD11, AT5G35460, RXW8, GATB, AT2G34110, LFY, AT2G27700, LSH1, AT5G37960,
ENODL4, AT3G56408, AT5G39370, ASG1, CSLA02, AT5G41390, AT1G26798, BTI3, BTI2, HKL1, AT4G11570, AT1G10220, AT4G13800, AT1G49520, AT4G16260, AT5G41774, XTH26, BCB, AT5G45660, ASL15, CYP96A15, AT2G36724, LTA2, DAG1, GH9B15,
AT3G22710, AT4G25390, RK2, AT1G61930, PDH-E1 BETA, DCI1, SHOT1, AT1G32583, CIP7, LCR32, AT1G63300, AT2G39300, LP1, AT3G49520, SBH2, ADH1, ABCD1, MC7, AT1G44790, SERAT2;2, RAP2.7, AT1G79060, AT4G01730, AT1G04140, RAB8C,
AT3G55410, AT2G33720, AT4G02950, AT1G43660, AT5G53420, AT5G05480, KAT2, TPPF, AT2G01023, AT4G18340, CSY3, AAS, AT2G35155, WRKY47, AT2G38660, AT2G28390, NP3, AT2G21440, P58IPK, CYP71B21, PNC2, WRKY27, AT4G18440, AT3G60760, AT5G03230,
AT2G19220, BGLU24, AT4G11911, AT5G45700, AT5G06180, AT5G38680, AT5G63168, AT3G45710, AT3G28280, CuAO1, AT5G23850, FaTA, ZW9, AT1G40121, AT1G33820, AT5G19100, AT2G28790, AT3G24518, LrgB, TRI, AT3G21770, AT5G27043, WRKY22, AT3G49150, AT4G37250,
AT2G10340, AT2G40460, DEG3, AT3G60440, AT1G62780, GTR1, ATMAP4K ALPHA1, ATK4, AT2G46308, CYP702A8, PP5.2, MES5, emb1441, SUT2, AT5G13360, HDG2, BGL2, AT3G11150, ERF-1, AT1G43810, BGLU21, AT5G36920, AT4G22592, NF-YB3, CYP96A4,
CIPK1, AT3G59940, AT1G23070, BAM1, AT5G65220, AT2G27260, RRTF1, AT2G32150, AT3G29570, SLD1, INT1, AT2G05910, AT1G68620, AT3G11370, CHR34, AO1, VFB1, AT3G48980, LAP1, AT5G20110, GH9C2, AT2G35760, AT3G50380, AT1G20920, AT3G16350,
AT2G27240, SWEET16, AT2G02490, YLS2, AT3G15650, AT5G28560, AT5G05520, AT5G28570, AT4G22830, MYC2, AT4G32800, PSK5, AT2G42920, AT1G48422, AT2G47380, AT2G22760, AT3G21690, MKK9, NAC3, AT3G58640, AT4G37432, KCS6, AT1G77200, AT5G65445, RPT1A,
Cand2, AT1G68185, MPK7, VSR3, AT5G44350, ULT1, AT3G18210, NAC076, AT3G43240, AT3G23940, CSLA01, AT3G43110, AT2G44500, UGT87A2, AT4G29310, AT1G52420, ECA4, AT5G40140, AT3G33055, 3xHMG-box1, AHL18, AT1G31990, CIPK18, XRCC2, SHH1,
AT5G12460, AT3G33058, BAP1, AT4G01140, AT3G25573, AT5G21100, AT1G62660, AT2G41470, AT3G02510, AT4G34800, AT1G05290, VCS, AT2G41445, AT2G19790, XPO1A, AT4G38900, GTE3, AT2G18860, FLR1, AT1G09260, AT3G44710, AHL20, NAC6, MYB110, APC3,
AT1G61150, AT2G15950, AT1G24080, NAP, HPL1, AT3G59340, BRH1, NIG1, PSBQA, AT3G58280, RIE1, AT1G73920, AT1G06620, RALFL34, AT2G24350, AT1G01320, AT3G50880, ACP1, AT2G23870, AT5G48110, AOP3, AGO1, AT3G10595, AT5G56960, AT3G50550,
AT3G52905, AGL8, AT2G27680, AT4G15620, AT3G01940, AT3G13630, SNOR111, AT5G61865, IPK1, AT1G23850, AT5G26970, CLE41, AT2G32415, AT5G25800, AT4G32480, AT3G14330, MYB23, AT1G64142, AT1G11230, AT5G38020, AT1G42430, AT4G12617, CYP96A1, GID1A, MLP28,
AT3G55566, CYP708A3, AT5G08110, ACS9, SZF1, AT3G28600, AT5G35331, AT1G75490, NAC074, ELF6, GATL3, AT2G31550, AT4G16490, AT3G52561, TCP11, BGAL3, AT1G02770, AT1G69030, AT2G47690, AT5G22620, AT1G63835, AT3G50730, AT5G40348, AT4G29930, NPR3,
JAZ8, AGL94, AT2G45685, PRSL1, AT1G30200, AT3G19680, GDU5, BBX10
